Organism: Caenorhabditis elegans
Source: Alliance of Genome Resources curated wild-type expression

Genes expressed here (4):
- egl-18 (Putative transcription factor egl-18): (Nematoda Life Stage, in situ reporter) PMID:11532911
- elt-6 (Transcription factor elt-6): (Nematoda Life Stage, in situ reporter) PMID:11532911
- hlh-2 (Helix-loop-helix protein hlh-2): (Nematoda Life Stage, immunohistochemistry) PMID:9187144
- ten-1 (EGF-like domain-containing protein;Teneurin-1;Tox-GHH domain-containing protein): (Nematoda Life Stage, in situ reporter) PMID:15936327

Structure: ABprapaaa
embryonic cell
Identifier: WBbt:0005961
Parent terms: is a embryonic cell
